Set: menaquinone catabolic process
Species: Homo sapiens
Database: Harmonizome dataset GO Biological Process Annotations 2015
Description: The chemical reactions and pathways resulting in the breakdown of menaquinones, any of the quinone-derived compounds synthesized by intestinal bacteria. Structurally, menaquinones consist of a methylated naphthoquinone ring structure and side chains composed of a variable number of unsaturated isoprenoid residues. Menaquinones have vitamin K activity and are known as vitamin K2. (Gene Ontology, GO_0042361)
Link: http://amigo.geneontology.org/amigo/term/GO:0042361
Set type: biological process

Genes (2):
CYP4F11 CYP4F2
